# protein polymerization

Organism: Bos taurus
Source: Gene Ontology annotations
Aspect: biological process
Evidence codes: IDA direct assay; IEA electronic annotation; IMP mutant phenotype; ISS sequence or structural similarity

The process of creating protein polymers, compounds composed of a large number of component monomers; polymeric proteins may be made up of different or identical monomers. Polymerization occurs by the addition of extra monomers to an existing poly- or oligomeric protein.

Genes annotated directly (4):
- ARL6 (ADP ribosylation factor like GTPase 6): involved in, IDA PMID:20603001
- DNM2 (dynamin 2): involved in, ISS
- F2 (coagulation factor II, thrombin): involved in, IDA PMID:12706644
- PRPH2 (peripherin 2): involved in, IMP PMID:28325841

Genes annotated directly: involved in, IEA (6):
- FGB (fibrinogen beta chain)
- FGA (fibrinogen alpha chain)
- FGG (fibrinogen gamma chain)
- GPX4 (glutathione peroxidase 4)
- CHMP3 (charged multivesicular body protein 3)
- CHMP4A (charged multivesicular body protein 4A)

Further genes annotated to more specific terms (44):
- DIAPH2 (diaphanous related formin 2)
- AIF1 (allograft inflammatory factor 1)
- UBE2S (ubiquitin conjugating enzyme E2 S)
- CORO7 (coronin 7)
- CATIP (ciliogenesis associated TTC17 interacting protein)
- MSRB1 (methionine sulfoxide reductase B1)
- TPPP2 (tubulin polymerization promoting protein family member 2)
- ANG (angiogenin, ribonuclease, RNase A family, 5)
- GSN (gelsolin)
- AKAP9 (A-kinase anchoring protein 9)
- TPPP3 (tubulin polymerization promoting protein family member 3)
- TUBGCP3 (tubulin gamma complex component 3)
- KRT5 (keratin 5)
- TTC17 (tetratricopeptide repeat domain 17)
- ARPC4 (actin related protein 2/3 complex subunit 4)
- MZT1 (mitotic spindle organizing protein 1)
- TPPP (tubulin polymerization promoting protein)
- WAS (WASP actin nucleation promoting factor)
- WASL (WASP like actin nucleation promoting factor)
- TUBGCP4 (tubulin gamma complex component 4)
- HDGFL3 (HDGF like 3)
- TRIM6 (tripartite motif containing 6)
- UBE2C (ubiquitin conjugating enzyme E2 C)
- NDEL1 (nudE neurodevelopment protein 1 like 1)
- CKAP5 (cytoskeleton associated protein 5)
- TUBGCP6 (tubulin gamma complex component 6)
- TUBB1 (tubulin beta 1 class VI)
- TUBA1A (tubulin, alpha 1a)
- SSNA1 (SS nuclear autoantigen 1)
- NEDD1 (NEDD1 gamma-tubulin ring complex targeting factor)
- ARPC2 (actin related protein 2/3 complex subunit 2)
- COBL (cordon-bleu WH2 repeat protein)
- TUBG1 (tubulin gamma 1)
- TRIM32 (tripartite motif containing 32)
- DIAPH1 (diaphanous related formin 1)
- WASHC3 (WASH complex subunit 3)
- SEH1L (SEH1 like nucleoporin)
- FHDC1 (FH2 domain containing 1)
- SLAIN2 (SLAIN motif family member 2)
- DIAPH3 (diaphanous related formin 3)
- VIL1 (villin 1)
- TUBGCP2 (tubulin gamma complex component 2)
- TUBG2 (tubulin gamma 2)
- TUBGCP5 (tubulin gamma complex component 5)

Identifier: GO:0051258
Synonyms: protein polymer biosynthesis; protein polymer biosynthetic process; protein polymer formation
Parent terms: is a protein-containing complex assembly
Child terms with annotated genes: free ubiquitin chain polymerization (4); actin filament polymerization (18); intermediate filament polymerization (1); microtubule polymerization (21)
